Organism: Homo sapiens
Source: Enrichr library Tissue Protein Expression from ProteomicsDB
Set type: proteins with high abundance in a cell line or tissue by mass spectrometry
Resource: https://www.proteomicsdb.org/

Genes (301):
ABCA12, ABCC9, ACTL6B, ACTL8, ADCY10, AJUBA, AK5, ANGPT4, ANGPTL4, ANKRD50, ANKRD62, ANO8, ANXA10, APBB2, ARMC5, ARMCX4, ASAP3, ASPHD1, ASZ1, ATF7IP, ATG2A, ATG2B, ATMIN, B3GALNT2, BCR,
BMP15, BMPR1A, BUB1B, C12orf56, C19orf47, C2CD2, C8orf74, C9orf43, C9orf78, CACNB3, CADPS2, CARMIL2, CASP2, CCDC154, CCDC191, CCDC54, CCDC60, CCDC81, CCNA2, CCNP, CDCP1, CDH10, CDKL3, CHAD, CHML,
CHRNA4, CILK1, CIMAP1D, CLDN9, CLEC12A, COX18, CREBZF, CRTC2, CSGALNACT1, CTSW, CTTNBP2, CTU1, CTU2, CUL9, CXCR5, CYP1A1, DCAF16, DGKE, DKK1, DNAI7, DNLZ, DOCK8-AS1, DSCAM, DUSP5, DYNLT4,
ECD, EEPD1, EGR4, ELOA3DP, ERCC6L, EYA3, FABP2, FAM181A, FAM182A, FAM193B, FAM241A, FAM32A, FBXO30, FBXW9, FGFR1, FOXP1, FOXRED2, FREM3, FRMD3, FRMPD3, FRMPD4, FSAF1, GABRG1, GIGYF1, GLB1L2,
GPR52, GRB10, GSPT2, GSTCD, GTF2IRD1, GUCY1B2, H3-5, HAUS6, HDAC5, HIPK3, HJURP, HOXD9, HPS3, HTR1D, IER5, IL21, INTS6, IRF4, ITM2A, KCNK13, KDM5C, KDM6B, KEAP1, KIF14, KRTAP6-1,
LINS1, LMO3, LRRC3B, LRRC8C, LRRC8E, MAGEL2, MALSU1, MAPK4, MASTL, MCM10, MCTP1, MDH1B, MIGA2, MNT, MOSPD1, MPV17L2, MS4A14, MSMP, MTCL2, MTHFSD, MTUS2, MYO1H, MYT1L, NAALADL1, NACC1,
NAF1, NANOGNB, NANOS1, NCOA3, NDST2, NEDD1, NEMP2, NEURL3, NGEF, NHS, NIPA1, NKD1, NR2E3, NRGN, NTRK3, NUAK1, OFD1, OR11A1, OR4C12, OR4D11, OXTR, PARG, PAX3, PCSK1, PCSK9,
PDE10A, PDE4C, PEX5, PIEZO2, PKN3, PLCXD3, PLXNA2, PNLIPRP1, PNPLA4, PNRC1, POFUT4, POLD4, POLR3F, PPP1R15A, PPP1R3B, PRADC1, PRKD1, PRRX1, PTF1A, PTPN14, PVRIG, RAB28, RAD18, RAD51D, RAD54B,
RBM45, RBMXL2, RCHY1, REPIN1, RGS8, RNF32, RNF38, RNGTT, RP1, RPS19BP1, RPS6KB1, RSPRY1, RUFY2, SAMD1, SCAP, SH3TC2, SIGLEC8, SIRT1, SKP2, SLBP, SLC17A8, SLC19A1, SLC25A16, SLC25A2, SLC25A29,
SLC28A3, SLC35F2, SLC38A1, SLC38A12, SLC4A3, SLC52A2, SLC5A4, SLC66A2, SLC6A17, SLCO4A1, SMAGP, SMG5, SMURF1, SNX13, SPIRE1, STK32C, STX2, SYCE1, SYT14, SYTL2, TAF2, TBC1D19, TBC1D29P, TBCCD1, TDP1,
TDRD9, TET2, THAP5, TINF2, TKTL1, TMEM126B, TMEM132E, TMEM9, TRHDE, TRMT61B, TRPC7, TTC13, TTK, TUBGCP4, TXLNG, TXNDC16, UBASH3A, UBE2E1, UBE2E2, UBE2J2, UBP1, UCKL1, UGT1A1, ULK4, USP3,
UTF1, VEZT, VSX2, WDR35, WDR6, ZBED5, ZBTB40, ZBTB41, ZBTB6, ZFAND5, ZHX1, ZKSCAN4, ZNF233, ZNF404, ZNF420, ZNF44, ZNF503, ZNF577, ZNF579, ZNF597, ZNF619, ZNF644, ZNF714, ZNF841, ZPLD1,
ZRANB1

Gene set: SN-12C cell
